melanin biosynthetic process (GO:0042438)
Drosophila melanogaster, FlyEnrichr library GO Biological Process 2018

Set type: genes annotated to a Gene Ontology biological process

Genes (15):
- yellow-e3 (yellow-e3)
- yellow-b (yellow-b)
- yellow-h (yellow-h)
- yellow-e2 (yellow-e2)
- yellow-f (yellow-f)
- yellow-d2 (yellow-d2)
- yellow-c (yellow-c)
- yellow-k (yellow-k)
- yellow-d (yellow-d)
- e (ebony)
- yellow-f2 (yellow-f2)
- yellow-g2 (yellow-g2)
- y (yellow)
- yellow-g (yellow-g)
- yellow-e (yellow-e)
